Organism: Xenopus tropicalis
Source: Gene Ontology annotations
Aspect: molecular function
Evidence codes: ISS sequence or structural similarity

Genes annotated directly (1):
- atpaf1 (ATP synthase mitochondrial F1 complex assembly factor 1): enables, ISS

Further genes annotated to more specific terms (3):
map2, map4, mapt

GO term: protein-containing complex stabilizing activity
A molecular function that involves direct binding to one of the subunits of a protein-containing complex, thus preventing an interaction with a factor that would promote dissociation of the complex.
Identifier: GO:0140777
Parent terms: is a molecular_function
Child terms with annotated genes: microtubule stabilizing activity (3)
